# CHD7 (chromodomain helicase DNA binding protein 7) (part 2 of 3)

Organism: Homo sapiens
Source: TFLink, small- and large-scale evidence

Targets, continued:
RRAGA PPP2R5E DNAJC1 ABCB7 EIF2AK4 NUP107 SPATA31A6 NCKAP5 MAN1B1 NSMCE1 MAP3K20 CA13 GMEB1 EDIL3 PRPF6 PCGF5 GCH1 ACBD5 ZNF616 SNAP29 SSB RASGEF1B MT-ND6 RIBC1 LRFN3
CHRNG WDR86 DUOX1 CLTCL1 TAF5 NLGN4X SLC35B3 THAP1 FCHSD2 ZNF660 NME9 UQCRC2 MTHFD2 POLR1D BCL11A PDE1A AHRR HAGH PDZD2 FOXN2 NOM1 EFTUD2 CHIC2 LMO4 SIX2
BOK BCR STK17B PROSER1 SLC12A9 PPP1R1B CCNE1 IL17C PAIP2 GSDMD PIPOX STAG2 UBE2Q2 SLC27A3 DDX39A TONSL C11orf71 C12orf42 NOXO1 CCDC148 FAM9B ZNF543 SP140 TSPAN6 RDH5
OCRL CLDN18 FANCB POC1A SERPINH1 PITX2 GOLGA1 CARINH SPMIP5 SULF1 TCHP ZDHHC22 IFT57 IDH1 RXRB LOC730098 EPHB2 NIPAL2 USP45 ZNF668 RHOF TSC2 MMD KIT FEZF1
MFN2 MEGF6 OTUD7A NDUFA2 FFAR4 EHMT2 SKIC3 GALNT16 TANK RAB34 FAM81B GBA1 NCOR2 TRPM7 ADAR MEFV ZNF143 ARMC10 SMURF2 ADGRA1 NFKBIZ RYR2 FASTKD4 TNNI3K ZNF207
PRDM6 BSCL2 PKN1 RANGRF ABCC3 RAB14 GYG1 TBX3 AP3S1 LCN2 SH3RF3 CPNE8 RAB25 H2AC21 GRID2IP VWDE TXNL1 OR6C74 FLVCR2 SNX7 IFITM1 ITPRIPL2 COXFA4 TCF25 CARMIL3
RNF43 OTUD7B TPRG1 SFT2D3 LPAR1 GSE1 PAK6 GGA3 CHFR ZFHX4 NDUFC2 KXD1 INTS13 ESD STOML2 PPARGC1A HOXB2 VEPH1 DGKA IST1 SLC2A8 TDRD3 CPT1A SGTA WDR91
CHD1L SLC38A4 PSD3 ANP32E LAMB2 MDK NR4A2 CEP295 INCA1 NFE2L2 ADORA2A LRRC4 LDAH FEZF2 DHX58 TARS1 C3orf38 COL9A2 OTX2 ESRRA CCDC102A MYCBP2 CLDN11 NKD2 CDC42BPA
ATP5F1A GATAD1 ITIH6 C14orf39 FGFBP3 ZC3H4 MYH14 CEP68 XTBD1 MED18 PSIP1 WDR36 CCN1 HPN DPYSL3 MRPL16 SARM1 TTC3 CDADC1 TMEM216 TAPBP TRBV4-2 GARS1 PTPRH RGS22
TTC32 MTARC2 CD320 MACO1 RAB12 DDX1 YWHAB GMFB FOXD2 TMED5 NADK2 P2RX1 CHRNA2 PIGX PTHLH UBXN6 CAPNS1 GFRA4 COL5A1 ISLR2 SPAM1 MEGF10 AP4B1 MNT PTPN21
ORMDL3 BMAL2 MAPK10 PCDHGC4 ATR POFUT3 MYPOP SASS6 ARK2N IGLV5-52 PKIB PCNX2 SIAH2 PPP2CB ZAR1L ATP10B IRF2 H2AC7 HNRNPL LRRTM3 RIMKLB KBTBD3 BLACE YWHAG CDC42SE1
GTF2H3 CERS4 PHF19 TFAM RALGPS1 TLE6 DBI EPHB6 RNF138 POMK PTK7 PODNL1 SPX SSX2IP SMPDL3B CNEP1R1 FIGLA MRPL1 TRIM37 DGKZ GGPS1 NECTIN4 ARHGAP19 NEDD1 WDR33
UQCC5 DLL3 ROCK2 MYRFL RAB10 HELT HINT2 RTN4R C18orf32 ABCA13 PIP5K1C GTF3C5 VPS29 ZNF350 TRAF7 ZBTB42 CNTN4 CLIC5 TMEM190 B3GALNT2 TMOD3 KDM5C WDR31 C1orf87 FBXL16
STEAP1 DNAJC18 ACAP2 SOX3 PLBD1 FBXW7 REEP3 LOC645967 NOP10 NOP53 CYP4B1 ADGRA2 RPL28 FRMD4B IGLV2-18 DNAJC9 OCEL1 TRPC4 BRD1 SMG1 COX14 RBBP8 ACVRL1 C2 RORA
WRN YTHDF3 OPTN DPYSL5 KCNB1 VTI1A WDR11 MSX1 RNF180 ACOT7 CCDC33 HS3ST4 ZFAND3 INTS9 SMC4 P2RY6 GSC EEF1AKMT1 CACNA1C ANXA4 VGLL3 YPEL5 CA3 MNAT1 DDIT4
CD63 WT1 AKIP1 TGFBR3L NECTIN1 MTRR SPAG17 CBR3 HDGFL3 PKNOX2 REPIN1 CAMLG PKIA NXF1 SCRIB AGRN PABPC1L RASGEF1C EXOC4 PGF MCAT SLC9A5 PRELID2 KPNA4 ESYT2
ZNF233 NUP85 PRSS22 HMGN2 TUBB4A SMIM43 TRIM65 SLC26A2 PPM1F GOLPH3L OPA1 JMJD4 TATDN3 EIF2B1 UBE2K DRC4 RHOT1 METTL8 FRMPD2 SEC61G ZACN KANK2 KCNK12 LRP1 PAAF1
SNRPB ESCO2 FAABTP CARD10 LAMTOR5 TTC23 COG4 EYA1 BMF NFAM1 PCMTD1 YIPF7 INPP4B SP3 DCDC2 CNGA1 PIGY PLS1 CD248 NTF3 CCDC117 EML2 SUSD4 ZNF48 H1-5
HPF1 UEVLD PLPPR3 CCDC88C GLI3 SERP1 ELL3 EMG1 ERBB3 LZTS3 GAD2 ORC5 CAPN6 CTSB FLVCR1 TRAJ31 PIERCE2 RABGGTA ZNF589 SFRP5 SNCG ATPSCKMT SCN9A TMEM63C CIBAR1
VIRMA FGF9 PPP1R11 ITSN2 KIF2C TMEM41A SRR DPYSL2 MAST3 CDH24 CWC27 UBE4A EGLN3 C3orf80 PRRC2A NEK5 CAPRIN1 CDH26 ACAP1 RLF TNFRSF12A LRPAP1 SEMA3B TRADD CSTF2
LRRC15 STAC ANAPC16 SELPLG FMN1 CACNA2D1 SEC62 GNB1L TGM2 MTERF1 PRRC2B SPOCD1 VSIR TMCO4 CCDC184 NODAL TMEM11 KCNJ1 CCDC12 NAA20 RHOQ GAP43 RC3H2 NIBAN1 VCL
WDR49 RBBP7 GNE EXOC3L1 MBOAT2 ABHD17A PQBP1 RAB5B GOLGA3 CAPZA2 VSX2 DPP4 AOC1 ZNF552 DAPK1 MKKS ABCA4 KIAA1614 FAM193A TTC21A HSD17B12 ERF C1GALT1 SH3BP5 EIPR1
CCNF ZNF860 GRK5 SLC25A3 PLEKHA4 SRBD1 ASCC1 MLC1 PDE4C TRIM6 AK1 UBAP2 DR1 SCD5 ERP29 DDX51 ZNF33A SV2C DDX3Y CSPG4 TOR3A MED23 ERP27 RAD51C SHC3
NFIB ZNF92 AKAP4 SRGAP1 ZNF746 CITED4 COX20 POLK CPSF4 FAM222A MTUS2 ANKUB1 GPSM1 YES1 KIF9 RPL3 TSSC4 KCNC3 PHOSPHO2 DDAH2 SEMG1 ARL14EP TBX2 ZNF875 PTH2R
CFAP20DC FRRS1 FRY LPP POLR3E ZBED11 RPS17 PCED1B DCLRE1B SCHIP1 ARID3A ECT2L C1R IVNS1ABP CDK5RAP1 DXO MSLNL TBCEL CAPN7 NDUFAF1 IGSF22 CHD6 ZNF639 GNPTG TOMM34
MZT2A CXorf58 EFHC1 SCUBE2 CEP295NL NREP SCUBE1 TCF12 TFR2 TLL2 NOL3 APC2 VCAM1 KIF19 TMEM271 MORN5 CFAP69 GET4 ATRAID ALKAL2 LRCH3 SF1 MS4A3 RP1 PLXNB1
CEP164 TRMT10A SPRY1 SUGT1 VWA5B1 BBOX1 ZNF286A CHRNB4 SPAG9 MTR PAX1 GALNT8 ZNF750 ACTA1 ITGAM ALDH3B2 SPEF2 BMP8A USPL1 HOOK2 GJC3 SKIC8 TPPP CNIH3 EPOR
IL18R1 TRAF3 MAGEF1 UFC1 OGFR NPTX2 SAYSD1 SUOX CLEC4D VSTM2L NIM1K SEC31B SLC1A4 ATG5 MORF4L1 FSTL5 NKD1 CHST7 RAB3GAP2 RBM6 MIDEAS SRF SYNE2 TAF1C LY6G6D
SNRNP70 MTHFD1 ZCCHC14 LURAP1 BRD10 ATP1B3 FAM174B TRA2A HERC3 CFAP276 NDUFAF2 ISM1 DUOX2 NLK VARS1 ARPC3 PSMA8 RPL10 ENDOD1 SLC7A8 CCER1 TUBB2B RABGEF1 LMO1 MT-ND4
SYT13 HOXA13 DNAI1 DISP1 MYO1A SARS2 STS AK5 NDUFAF7 LRP2 TMEM200C LRIG1 KLHL26 KANK4 UBE2D2 MOB4 ANKRD13A CEP63 CTSS UBALD2 UBN2 MICAL2 DQX1 SHTN1 KIF14
ZNF251 MYL6 NDUFAF5 SIDT2 CDC42EP4 NDUFC2-KCTD14 PTPRN RASSF8 AGTPBP1 SLC35A3 MMP16 ZDHHC16 ERO1B CXCL12 INO80D GPR137 COX4I2 NIPA2 ATXN7L1 AVPR1A GOLM2 EZH2 TOB2 ZC3H12A TIPARP
ORC3 COX7A2L MOGAT1 LCORL CD96 NEMF MT-CO1 DMKN CLIC3 NMNAT3 RRAS2 SLC20A1 HERC5 CCL24 TOMM20 BPNT2 CDKN2A ANKRD13C-DT CCDC159 SLC17A8 TMTC2 ATG16L2 USP31 PLOD3 CGN
TLCD1 FBXO7 MAP7D1 TRMO METAP1 ROCK1 NFIC CEND1 RNF187 CDCA8 ICMT WDR59 TMEM135 DNASE2 IFIT2 PGAP4 NSL1 TMX3 KLLN EID2B CXCL6 SLFN13 COMMD8 USP30 SRFBP1
BIRC2 TTC28 ZDHHC17 IGHV3-72 TMEM201 PSMA3 TENT4A ADGRV1 GATA5 MRPL48 PLCB2 LPCAT4 C19orf85 CYB5R3 OXSM C17orf75 FTCDNL1 TASP1 NCAPG SYCP2L BRSK1 C14orf93 NOSIP FAM162A ATXN7
FBXW5 PTPRA THEM6 PDE9A SATB1 SIX4 PGRMC1 SNRPG KIF1A OTOF LRRC46 TCEA3 SMARCAL1 DUSP18 INTS6 TTL KCTD15 RPS6 RGS16 DNAI3 OGDH HILPDA BRD3 COA1 KRCC1
FLNA PSPH USP44 MTF2 NUDCD2 HS3ST3A1 ZIC2 ELK4 PSME3IP1 RALGAPA1 FBXO8 RAD51AP2 ZFP62 UNG GDPD5 HINT3 ZNF587B PPFIA2 ALDH7A1 CR1L SEMA6A CLP1 PPOX CD34 SNRPB2
ZYX HGFAC GFRA2 TNXB ATP2B1 SMAP2 LRRC27 LHFPL4 MFAP3 LOC400499 PARP4 NOTCH1 CCAR1 FRMD5 CYLD WNT2 PEBP4 TRIM62 HLA-DOA C7 ZBTB38 PYROXD2 DSE SELENOF KIAA2012
VPS72 HIF1A GPAT4 TTYH1 UCKL1 PPARG PIP4K2B TMEM267 MATCAP1 EIF4G1 RSPO2 POLR3GL SRSF9 KRTAP9-1 DDX27 PLIN3 ZNF570 GIPC3 LAMP1 TMEM144 TLX1 POLR3K MAGEB4 IDH3A HDAC7
DLGAP4 EIF3E PACSIN3 FGFRL1 RASGRP3 IL19 WAC SAXO4 LONRF1 RCBTB2 INAFM1 SDHC NTRK1 TSACC ANKHD1-EIF4EBP3 CCDC91 SNX33 RAB6B AUNIP FAM222B AUTS2 MKRN3 FHL2 UBE2M RAB3A
NT5C3B KATNIP NDUFV2 IRAK1BP1 POPDC3 BSPRY NOL8 TMEM208 R3HDM2 SLC4A4 STT3B LY6H MAFK ACP2 ZEB1 C3AR1 ERMAP DHX36 HMGA1 TBCD CRYGS EPN3 TRPS1 TRNAU1AP HSP90AB1
CTPS1 SLC6A20 C18orf54 SNX8 LEMD1 GNAT1 SYF2 TSHZ1 SP4 PCBP2 GLS2 PNRC1 MSL2 KRABD2 PLEKHG4B RNASE1 PTRH2 CRLF3 ETV7 ITFG2 KIF18B PYCR1 SAE1 WDR89 GEM
CSPP1 B3GNT8 PI4KA TAGLN2 ZBTB11 ARID4B OTX1 RPL12 VAT1 INPP5A MRPL44 DPP8 CNNM2 CENATAC ADGRG6 NAE1 NRIP2 SNAI2 TBK1 AARSD1 RNF38 CHD4 SLC27A6 ATP6V1B2 LOXHD1
ADH6 SNAP47 CDS1 C1orf210 CMC2 TMEM101 FBXL13 VIPR2 SEMA4D SPRY2 ITSN1 TOM1L1 ITGA4 ANKRD35 RERE METTL3 ATP6V1G2 TRBJ2-2 COX4I1 KIAA1217 EFHD2 ETFB STARD9 EIF3H CAPZA1
TSPAN33 USP12 RBAK GUCY1A2 TMEM156 GNGT2 COX5B ARID2 PAQR3 ARVCF ADH1B KLHL23 PIK3R1 RMP64 RAB37 ATP5MF ATP11B EZH1 CHST4 TOMM20L PEX5L DGAT2 ZNF649 GNG5 ADIPOR2
NOC4L DTX3L TSPAN8 MCC IFT80 RHBDD2 RASSF3 KHDRBS3 ERCC5 KLHL15 SF3B6 TRAPPC8 CRAT RGS5 FBN2 DNAH8 SCAF8 DPY19L4 SOCS7 SFRP1 IL1R1 ID2 ZFP36L1 SENP2 MRPS27
PAPOLA TLL1 FAM117B CLCN6 ARHGEF7 COX17 MYMX TOGARAM2 SLC30A1 TADA3 ACYP2 TICAM2 MMS19 CDC42EP3 TPST1 ALG14 RPS23 GCNT2 MTHFD2L HSPB6 B3GALT5 RNF146 EMC3 ARHGAP33 CCDC62
XRCC2 CFAP44 CAPN15 ZSWIM4 GVQW3 BNIP3L KDM6A TMIGD3 ETV3L ZFR2 H1-4 KTN1 PEX13 PHKG2 MARCHF7 MLF1 PHAX DENND1A SEC23B SLC25A32 INSYN2A RPA3 NHSL2 AOAH THBD
RRAGD NKX3-2 TMCO2 CLYBL CFAP410 MED4 SFTA2 EXOSC2 ZNF721 TFPT RBAK-RBAKDN ZFAT ARL8B PSMB8 GABRA6 HDAC5 ANKRD26 UBTD1 SNX30 RABGAP1 SCAF11 CDH5 B4GALNT3 OVOL3 PHC1
TCEANC2 DAZAP1 TMEM45A BOLL C22orf31 USP32 PBXIP1 ARHGAP22 MYH11 NCKAP1L ZNF627 ANKRD46 HLA-DMA NUP54 FBXL17 F8 PITRM1 COL12A1 BEND5 LUZP1 EPS8 MST1 IFT38 NUMBL SMIM14
TMEM266 RFC1 S100A3 ZBTB7A SAMD11 MOB3C PATJ PSMB9 ENTPD8 PAF1 ARRB2 CFAP263 DRP2 GRM4 SERPINI1 SLC34A2 UPF1 GPR37 KCTD3 RBM38 ERMP1 QRFP NOTO IP6K2 SHROOM1
IRF7 ELF3 RNF145 RILPL1 MGST3 CTNNBIP1 FAT3 GTF3C2 TNFSF12 ACAA2 FKBP10 PLA2G4C NOSTRIN ZNF821 PTP4A2 OSBPL2 BORCS5 CSGALNACT1 FGD3 GEMIN6 ABCC4 EFHB GPC6 IGF2 CYTL1
LAMC2 IGFBP2 RUSC2 MAP6D1 VGLL4 PRSS54 MT2A BICD1 ZFYVE28 CD37 MYOT CFAP68 PLAA PPIP5K2 MRPL15 GEMIN5 SF3A3 DCLK1 B3GALT4 VPS41 ZSWIM2 STOML3 TRIM36 NIT2 CALML3
DPF1 FBXW10 TMPRSS7 MSL1 ELAVL1 POLN POLR2B UGT8 MT-ND2 LRRC3B U2AF2 DDHD1 ZNF397 EP400 XIAP HNRNPD PDP1 NWD2 CHST15 FAM13A DUSP15 APBB1 TMEM37 HSPA12A PGM2
BSG BRPF3 KANK1 XYLT1 SYT17 TANC2 SPTBN4 DNAH9 SPIRE2 CALCRL SNX5 LARP6 PBX3 ZNF248 SLC25A30 MTURN NDUFS3 PCDHGB7 GRIN3B PHYHIPL NRG1 RBM25 CTNNA2 HAUS6 SCAND3
KRTAP12-3 CREM ATAD2B FIBCD1 CKLF ZBED6 WBP1 KDR TES CLASP2 MAPK6 TRDMT1 ZNF16 TLCD5 SOS2 FKBP8 RPS15 HIF3A ZNF28 ZNF594 BCL2L11 ZNF575 POU2F1 MYD88 VEGFA
ATP1B1 CABP2 OXTR CHPF RDH10 TMEM256-PLSCR3 RNF103 CGGBP1 LIMK1 RBM26 GOLGA8B LEPR MDFI TWIST1 EFL1 DCT PFDN1 NCOR1 GLUL RAVER2 ZNRF3 PLEK2 KHDC1 IL6ST INHA
ST6GALNAC2 SH2D6 RCL1 ZCCHC4 UBE2N PARP9 SLTM THAP12 MYOM2 PRLHR SRP14 YIF1B PPP1R16A ZC3H11A FOSL2 TECR EPHX1 LUC7L3 SAMD15 EPC2 DNMT3B SEMA6C FAM149A GGT1 TRAPPC3
RASL12 SFT2D1 UGCG RIPK4 ERICH5 PCGF2 ZFP42 SGPP1 RHBDL1 CC2D2B GMPPA TSHZ3 CPXM1 SET TSC1 NGF RGS8 AFG3L2 ATOX1 BMP5 RACK1 SF3B1 XK MYL11 CYTH4
PGM3 AMER3 HECW1 ZNF490 MSH2 COMMD3 ALG13 PLSCR1 H3C1 RGS9 TBC1D1 KCNE5 RNF126 NOP2 CA6 PLA2G12A WARS1 GLIS2 GASK1B BRAT1 HSBP1L1 RNF152 VAMP1 TPGS2 SNX21
RAP1GAP2 CCDC60 S100A11 SYNJ2 REXO2 SPRYD3 MANEA ZNF667 EDC4 HYDIN SAMHD1 LYL1 BRWD1 ESRP1 ITGB5 NXPE3 MED1 FAM163B COPS3 ATP5MC3 SKIDA1 PRH1 RNF8 FLRT2 PKP1
EOGT DFFA IGFL4 CEP85L ARHGAP4 LLGL2 GLIS3 AK9 CNIH2 RARA DNAAF4 ANKS1A IRF8 RFX1 RPS29 CDK15 DNAJB12 SCN4B EMILIN2 CCDC198 CA12 PIK3R5 TFAP4 TBC1D23 ZNF296
SCGB3A2 NT5C2 JOSD1 CHRM3 EMILIN1 RGS17 PAPPA CUX2 ITIH5 MPP7 TRBV4-1 TPP2 AP1S1 ANGPTL1 CMKLR2 PTH1R SAMD8 NBEAL2 DOK5 PARP8 NCAPD2 LGALS1 WDR48 FAM110A VWA7
SELENOH SPATS2L ZSCAN9 ME2 CCNO TM2D1 GAK LRCH4 NHLRC3 ALX3 ADH5 DOK2 TFEB ASMT FAM107A LDHB RBM7 SPDYC NUDCD1 RTL8A HSD17B14 SCFD2 PRICKLE3 PPP1CC GABBR1
ZFAND2B HOXD10 RAB6A HELZ OGT S1PR1 LPAR4 CD99 SSR1 GADD45GIP1 PHOX2B SACM1L IER5L HOMER1 KLK13 STK32A TNRC6C RPL29 WNT9B IL17RD CHMP5 NLE1 HES4 ALK IGF1R
RPL32 MYH13 BRINP3 SVOP KLRK1 GPR180 BLTP2 SPMIP3 C2CD4B CHD7 RAB30 RILP PLCD3 CCDC178 ST6GAL1 UBA2 PUS10 PMAIP1 TMEM183A BBOF1 ACTA2 CACNA1H CTSK VPS37A PRR18
HAPLN3 GET1 IRS1 TMIE PARP2 GLIS1 MED30 MCCC2 IPO11 KIF16B TP53I11 MARCHF6 CLCF1 P4HA1 DMPK PDE3B MINDY4 MDC1 DPEP1 NUAK1 POU2AF3 PITX3 MCRIP1 NUP210L MEST
B2M SMAD5 HOATZ C6orf58 AIF1L DARS2 METAP2 HTR2A CHCHD2 NRK PTCD1 SMAD6 PIWIL2 TMC1 RHOBTB3 GSAP VPS39 MEGF8 HMOX1 SEPTIN8 L3MBTL4 GDF6 COA8 RGL1 NOC3L
TSHZ2 BET1 UGDH SPRED3 KIF26B GNB1 PROX1 CALB1 SLC41A2 TAS2R1 OSMR STK24 EFHC2 KRABD3 DAW1 CD274 TLK1 RPS6KB1 TMEM235 GRK2 ALDOA PLEKHA3 TAFA1 CAGE1 CASP10
FNDC3B DUSP13B SOX8 RPS6KA6 SOX2 BRI3 ETV3 RASSF10 FGD6 SETD9 CXorf38 USF1 TRIM11 CBFB ZNF699 UHRF1 RHPN2 PTPN9 ZMIZ1 DENND2C S100B CHL1 RAB3C SPR CALD1
MTLN GDF11 GFY CTHRC1 H2BC5 IPCEF1 AAR2 DOK7 CALHM2 UAP1L1 GTPBP3 HAND2 MANF ADAMTS6 GRM1 TCERG1L HNRNPA3 DEK VSIG10L UBE2L6 LYRM2 TBC1D16 H2BC21 IL5 APELA
ECSCR CBLN1 DUS2 ASGR2 TMEM242 SOWAHC ZNF808 ITPRID2 MAPK7 SHISA2 FOXO1 ETHE1 ZNF285 WBP1L GSPT1 SDK1 FZD5 SLCO4C1 KCNE4 AMER2 DIO2 VPS51 PDE4D FRG1 CMTM3
SYBU PYROXD1 SERTAD3 NUDT6 IDE SND1 RRP12 RNASE4 CDH13 DOLK CELSR2 BCDIN3D FKBP2 SYT2 EVX1 FBLN1 CNIH1 DALRD3 SLC46A1 MED13L B3GNT4 ST8SIA2 MDH1 CCDC149 FXR1
SMARCC2 ERAP1 HAS2 EXOG CKS1B XPOT DDX31 MKLN1 CATSPERG GGH FAM53B C2orf76 GPM6A PSAP ANGPTL4 TMEM278 POGLUT1 IGSF8 NAV3 LRRC71 GCG TRIP4 CTNNAL1 STON2 OST4
FSIP2 RPL41 SGMS2 CPA5 TBC1D10A TTPA CSTF1 GREB1L PCNX3 TRAV3 CEP78 CHMP6 PPIA HLTF TUBG1 PDZD9 LCTL ZNF878 USP14 SBF2 LRRTM4 UGT3A2 GSN PHTF1 SLC43A2
N4BP3 SLIT2 HK1 CHDH COL6A1 NXPH1 PPHLN1 UNC93B1 PLAAT3 C3orf52 MBOAT1 PLD3 HYAL4 NPAS3 KLHL17 SLC9A6 DESI2 SMCHD1 CLDN6 RHBDL3 FUNDC2 NINL SULT4A1 KRTAP2-3 KDELR2
CDK18 TJP3 SNAPIN TNFRSF10B MCM7 IRF3 CSRNP1 CLVS2 TAB1 OGFOD3 FAHD2A BACH1 TEKT2 PROKR1 AOPEP COL13A1 ATRN SLC39A8 KRTAP19-5 PIKFYVE NSUN5 PROCA1 TMEM88 RARS2 ASS1
LRIG2 OBI1 TMED7 TGIF2 CTDP1 ETNPPL C2orf92 EMC4 EEIG2 CABCOCO1 KCNQ2 NOL4L WDFY2 SEC61A1 LRRC34 ANKRD18A CDK5R1 RFC2 RUFY1 TAPBPL TRAJ32 ELOVL3 PUS7L CCNG2 ENTREP1
NUDT5 CFL2 INTS12 MCOLN3 PUM1 TMEM167B CWC25 CUL1 FMN2 ARPIN-AP3S2 CDC16 GFI1 DYRK1B AGPAT3 FUCA2 ANK1 EGFLAM P2RX6 ATF2 NDST2 ATP11A PARVG TMEM132B EID3 SF3A2
CYTH1 SAMD14 RPS27 SRARP STK35 TFDP1 TBC1D17 CEACAM21 TBXT MCUB LRP11 FBRSL1 STK31 LAMA1 WHRN ARHGEF10 GALNT14 KLHL42 SOCS6 FUZ KRTAP10-11 PKDCC BARD1 RPL11 AP4E1
SLITRK3 BRF2 LRRC4C FANCD2 WSB2 DYNC2I1 CLIC6 IL5RA YBX1 USP38 RPS7 METTL23 CD247 B3GNT6 STX16-NPEPL1 CAMK2D MC1R ANKHD1 HOXC13 ATP8B4 AQP6 IAH1 TSPAN19 TMEM145 MACROD1
PLIN2 CKAP2L PTPRZ1 CDK2 TBKBP1 CNIH4 THSD1 VDAC3 CNTN1 GFI1B CKM FAM181A TBC1D8 FUOM WNK1 MAPT SCMH1 PEX5 ZDHHC5 ZNF611 CAVIN3 RBM15B HPDL EBF4 BIK
PYGB ARHGEF2 HTR7 PTDSS2 CELSR3 ZFP91-CNTF RPL26 ATP6V1F MYLK3 CIART SEC63 S100A4 RNF217 THAP9 SFTPC MMP25 RUNX1T1 FRMD3 STK33 DMAP1 ST13 EVA1B MAK16 GPR87 GRID2
CIMAP3 PTPN5 KCTD17 CLDN15 MME LDHA DNAJC19 ANKRD34A DDHD2 EXOSC1 HIVEP1 BOD1 S100PBP CCDC71L PRKAB2 CCNT1 TMEM169 PBRM1 SBNO1 CDC34 KCNH7 ADM LANCL2 CADM2 PEX19
PLK4 TMC4 CNOT12 ESS2 SCX MPND CCN2 CPT2 CREB3L1 TRAPPC13 NSD1 ZCCHC2 CHN2 SDHAF1 MASP2 PLAT SYNE1 PPM1N SMIM20 NOL4 LIN54 DCX E4F1 DLX6 MEIS2
TMEM38B PLIN5 ZC3H10 TMCO6 ANKRD31 CHMP3 TPCN1 UTP15 PRKAG1 IGF1 ZC3H6 TSPAN31 ARID3B OLFML2A LHFPL2 GLS AP2A1 EHF ARHGAP28 DNAJC10 SLC26A5 DYNC1H1 ARL2BP AACS ETV2
RHOC CIZ1 YBX2 NAA38 CSF1 COG1 KIAA1755 ABTB2 SHISA8 SLC18A1 RCN2 GPA33 GRAMD1A PC IGF2BP1 TRERF1 LRRC37A3 NMT2 MGAT5B RBP1 RPS26 STOML1 TRAJ26 DCLK2 FRK
METTL9 H2AC25 INHBE BORCS8 HDAC1 TTI2 FOXN3 RGL2 PRKCZ COG2 RNF41 APOL3 SZRD1 COPB2 ODAPH SESN2 SETX RIOK1 DOCK9 PDSS1 ADCK1 ART3 LRRC59 RPL23A TFPI2
PTPRR FLT4 REV3L ARPC4 RER1 PEMT ANKRD49 ADAD2 GNA12 ENTREP2 FUT8 ZNF135 CEP44 SMCO4 DHX9 MST1R OTUD5 MLEC ARSJ MPHOSPH6 BAZ1A C1orf198 SLC39A6 TP63 CSF1R
NCKAP5L PNPT1 SOX5 UCHL5 PADI2 NTS CSRNP3 CTXN2 ADAMTS2 DAZAP2 DMXL2 SLC13A4 BCHE VHL MKRN2 WDR77 GUCY1A1 RIC8B FGF5 IMPACT DISC1 STRN SMAD2 TCN2 ARFIP1
PPP1R13B ARFGAP3 CREB5 SLC4A1AP CACNB2 HBP1 ETFDH RND2 NEIL1 TRIM9 RPS6KC1 STRIP2 SNCA TUT7 ANXA2R FEN1 DUSP22 PXDN FCHO2 R3HCC1 APPBP2 LRRC57 CCDC175 LRRC37B PRKAR2B
ABHD14A ADAM17 STAB1 PANX2 GUCD1 PDE5A ARPC1A ZNF609 ZNF282 TSPAN5 PDCD1 EXOC3L2 MAPRE3 TRIM21 CDH11 TDP1 BOLA3 PIAS4 GNG2 TRMT9B SERPINE2 GAS2 HNRNPU TUBB3 ADH4
SALL2 KCNH1 TXNDC11 TRAM1L1 IRF2BPL ABT1 CENPL MCL1 MSMP TMEM50A CTTNBP2 KLF15 RNF182 AFG2B PRAG1 SLC5A11 HNRNPR MRPL34 TMEM125 SETD4 CLU TMEM8B DHX35 RSPH14 MX2
PLAAT1 SLCO3A1 DPY19L1 CHST2 FOXS1 PPP6R2 NUSAP1 INTS14 PIGBOS1 GPR162 CUL7 GRIA3 DACT2 FBXO43 PPM1A CD44 MIER1 COL2A1 C14orf132 CDKL1 LEMD2 NDRG4 PCNX1 DKFZp434P228 PIK3C2B
CPLX1 ARMCX4 STRIP1 ANGEL1 AHSA2P FHL3 MAP1LC3B GFER MMP23B PPP1R9A KDM4B CSK CBX2 SLC25A16 RANBP3 LIAS PRRG2 SBK1 PDCD1LG2 UTRN MYO10 MFAP2 PTGR3 MRPS16 SLC19A2
ZNHIT1 CMPK1 SNRPN FTSJ3 TNFAIP3 NRXN3 SMYD3 CPSF4L MAGOHB KRT7 DYNLT2 LYN SPESP1 MYOCOS LHFPL6 TMEM65 ANKRA2 RTTN CCDC181 RAB38 PHTF2 PSD4 USP46 RNMT PSMA1
CCDC93 ATP5MF-PTCD1 CASP9 ZNF341 TRIM8 NKX2-1 ACTRT3 CCR3 SQSTM1 MARK2 SMG7 ERICH6 C2orf69 CEP120 ZNHIT6 THOC5 DOCK6 ATF7 PLPPR5 FGR ZFAND1 PPM1B PSORS1C1 ERI2 UBE3A
HMCN2 PPP5C MYO3B YY1AP1 KCNJ3 SHBG RASSF5 NUDT10 PRSS8 HOXC9 FDX1 ATP1B2 BCKDHA MTG2 TGFB3 RGMB DCUN1D4 ATP6V1C2 GATAD2B AP3M1 ALKBH3 OLFM3 STOM EXOSC8 COPS2
LYPLAL1 WDR6 RRP1B ZFP28 HSD17B11 POP7 DOK1 SPATA6 CCHCR1 INTU MYL3 RAB4A TRIM32 PRDM5 ANXA1 ADHFE1 CHKB PARP1 CCND1 PVR CCDC106 ZNF804B OCSTAMP LIPE TRAJ23
POLR1G SPOCK2 SHOX PDIA4 NME3 TOX3 ELOB NQO2 STARD10 SUPT7L STMP1 PARP6 MRPS17 THAP2 CEP162 FAP ESRRB GNAT2 SF3B2 COL19A1 SLC35E1 KDF1 PROS1 ENOPH1 FGF16
VDAC2 PRKCH DNAH11 CDH9 FN3K MIS18BP1 UIMC1 EXOSC6 CCNC SRPRA THAP3 RING1 CERS2 RAB18 TRNP1 PFAS SLC7A1 RILPL2 PRORP SLC26A11 ATL2 ATF7-NPFF ZNF138 C2orf68 BMP2
GRIA4 PAX6 MTX1 MSRA INSR RBPMS ITGB1 TMCC1 TRAV13-2 YPEL2 ZSCAN23 AKAP7 SGK1 TRAJ29 LBH ETF1 G3BP2 C1RL SYCE1L F2RL2 EMP3 TNPO3 ABI2 UGT2B7 SSR4
CCSAP KATNBL1 TMEM45B HELQ TBPL1 FEM1C TUT4 MYCL RIN3 M1AP GAD1 ANO1 APPL1 BUD13 ANKRD45 ZNF428 WDR45B LRRC58 SMC3 LAMP3 ZNF564 TSGA10IP VXN SLC30A4 GPD2
ODC1 RIDA PECR HNRNPLL HSPA1A MIS12 TRPA1 DGCR8 TNFRSF13C HDAC11 RBM3 SEC22C FSBP ONECUT1 GRM8 CHD9 SFPQ SRCIN1 SLFN5 GPR21 KIF18A DNAH2 PSMF1 STRA6 ANO5
CTC1 GPN2 SERTAD2 KLHL36 RAB9A RGMA CEP76 OLR1 SIX5 RHOB CLDND1 C1orf56 UNC79 LYZ TAF10 MYMK LDLRAP1 RIN1 MAB21L3 HECTD1 TIAM2 PCSK6 IMPDH2 THAP8 CD164
LDB1 BLVRA ADD2 STRADB COMMD3-BMI1 TNS2 ENPP2 COASY CCDC138 DKK3 STARD13 KIF3C GPANK1 CLEC2D NCAM2 ZC4H2 CABIN1 EEF1G ZMYND15 SLC25A37 SLC36A1 SRP9 MBTD1 DDX24 SPTBN1
TPM4 BMI1 NICN1 BCAR3 PRR5L FAM24B FRS2 HMOX2 FASTKD5 NRF1 IDH2 TNK1 ARX FOLR1 CENPK NFKBIA GCFC2 SESTD1 EMSY SPEN PSORS1C2 CIRSR SUCLA2 IGHMBP2 DNM3
BCLAF1 MAP2K5 POLD3 RNF144B FADD GPM6B NISCH RSRC2 CFAP95 TTC7B SNAPC1 MRPS12 GAPDH METTL27 METTL21A RLBP1 BHLHE40 TMEM200A CLDN7 CD55 ATOSA PCYT1A JUND ZBED5 RBFOX2
GGT7 CARF DLAT ZC2HC1C TMEM105 TRIM54 POLD4 NCAPG2 DIPK2A RMND1 CCNB1IP1 SPINK2 POLR1B GOSR1 PJVK SLC25A45 ELL TINF2 ATP6V1H GATA3 PPP1R12A UBXN2A SMC2 TBX1 KDM4A
ANKS1B CAST MMD2 VCPKMT FBXW2 DLX3 TBC1D22A CANX MAP2K2 CAPN14 ITGAE MTCH1 KLHL32 ISG15 ATP5PD CEBPZOS SF3B3 NAB1 SH3GL3 GLRX3 LRRC52 ALDH1A1 CTSH ADAMTS18 GALNT6
OR10G9 PPM1D ABI3BP ERLIN1 ARHGEF1 NMU DNAJA2 TYRO3 ALG1 XG SEZ6 CLDN4 TSG101 TOB1 SIGLEC15 SUSD3 AVEN ZNF250 NMNAT1 NGLY1 ZNF711 LCA5 CHRNA1 ZNF274 SOX21
EWSR1 ERI1 TRMT13 CELF4 HNF4G YLPM1 MAN1A2 ZNF730 LOXL2 GSPT2 ARMC2 LAMA3 PLSCR2 SOWAHB TMEM130 INTS4 NAPG FAM227B SLC35F2 CLTB POLB GALNTL6 GRK6 IDO1 RAD9B
ZNF805 SLC1A2 TIMM8A SIK2 MEDAG TCEANC POT1 AGAP1 VIPR1 GNG4 DNAJC25 LPIN2 ARHGAP35 CAND2 PDHB SP7 FIS1 RHBG H2BC11 SMARCD1 NNMT GPATCH11 PSME4 PDCD6IP DERPC
SPSB2 FBXO38 HEATR5A DBN1 DGUOK DYNLL2 SPP1 ZFP1 SAMSN1 ADGRE5 CYP27A1 EIF5B FOXP1 APOM PDCL3 SLC29A4 DUSP7 TMEM212 TMEM119 ACOT8 GNG8 ZNF586 ARSL CYB5D1 ABCE1
QKI CHMP2A GAL UBE2H ZDHHC8 FAM234A USP34 C4orf36 ILDR1 CPNE7 TNFRSF11B MYH7 MACIR SLC39A3 FKBP3 ANO7 COX6C KCNAB3 CHMP1B CIBAR2 EHHADH PLXND1 PALS2 PDHA1 EXOC1L
CPZ C15orf61 RNPEPL1 CDKL2 CRACDL LCAT IGLJ3 B4GAT1 PTGS1 NTNG2 LAMB3 PPIB HMGCL GRAMD4 HCFC2 TYRP1 RUVBL1 TMEM116 CYP7B1 AMOTL1 CCDC70 MAN2A2 FGF10 AKAP6 GAPT
CRABP1 S100A16 EPHA3 SLC38A8 RAD54B ZBTB8A ACADSB ACADM RTKN PRKAB1 PTPRB TIGIT RASA3 FAM219A SSBP1 PARP3 HAUS2 RCOR2 PSTPIP2 VENTX KYAT3 VPS13C GARNL3 KAT6A ERBIN
ENPP5 MICAL1 SSTR2 CFAP43 BLCAP ZNF585B HSCB C12orf76 ATL1 NYAP1 PARD3B ITIH4 SCML2 C16orf89 THTPA CLIC1 PLOD1 GNA11 TTLL12 KIFC3 ZYG11A ATCAY ATP6V1G2-DDX39B SCN3A SACK1E
H2BC14 CLCN3 NUDT1 CDC42EP1 ARMH2 RALBP1 ZNF468 KDM1A GATB BROX DNAJB1 FDPS EEPD1 EHD3 IDH3B HSPA8 PDE11A NPAS1 MALRD1 MAPKAPK3 GNPDA1 ACTG1 MT-ND4L ARPC2 SQOR
MAP3K7CL PLD2 UTP4 NIPSNAP2 ABHD2 SCN4A PRIMPOL MYBPHL NACA REXO4 ANKRD36 FAM89A CFAP91 CA14 KHK PHF13 RBPMS2 SLC60A2 PDF CUL4B CHRM1 POLA2 PHF21B WASHC5 MED25
KMT2A RNF208 ARPP19 RPS5 HPS6 ROR2 NF1 PLEC TPBGL DIPK1B USP47 ZNF165 GOLGA8A FRMD6 UGP2 MFSD8 SUMF2 PSMD3 SOHLH2 ZMYM1 DCP2 TMEM179 RPL24 CCR7 SUPT4H1
DZIP1L HNRNPDL PIGV EARS2 ZNF398 MEMO1 TRIM59 NXT1 TMEM98 MSANTD2 PCDH9 ZNF32 KRTAP4-11 FOXN4 ZNF497 P4HB TIPRL APLF AK2 NQO1 FSTL3 ANK2 SDSL SCARF2 LGI4
UBE2I TPD52 CABLES1 FST GEMIN8 SCUBE3 MMP10 NPS FZD2 STUM PTX3 USP42 SHC4 ADAM11 TFDP2 PSMB4 ERICH6B GALNT1 AGK SSR2 PIK3C3 CLPB MACROD2 AXL ZNF705A
SECISBP2L NKTR PINX1 PYM1 GPER1 TAS2R7 CALCA DYM AGO3 STXBP6 HSPB1 RPS6KA3 TMEM263 ABRACL PFN2 KHSRP TIMM17B UPF2 RIMS2 GRIN2C NPDC1 CDC42BPB ZNF335 CBX4 FANCM
ZNF358 CPLX2 DHX40 COBLL1 CYB5R4 ABCA3 PPP3CA ACOT11 OSBPL10 RPS6KA2 CHSY1 SLC10A2 COL10A1 SPEG CYYR1 SLC17A6 TNKS TTC27 NOL11 ID3 NPHP4 MTIF2 DSN1 DAGLA PSMD1
TRBJ2-1 MRPL17 HSDL1 MIB1 UQCRB NRARP CUTA PRMT3 GRHL2 APLN THAP7 HDAC3 KCNG3 PCDH19 ALDH9A1 CENPC CAV1 KDM3B SCN2A DAAM1 SLC16A10 COPS6 ITPR2 MAPRE2 CASP8
COMT C2orf72 CDS2 TCEA2 ZNF675 ZP3 RNF7 NALF1 SLC7A7 EIF2B2 TAL1 N4BP2L2 CISD1 MMP15 PPP1R17 TMSB10 NLRP10 UPRT PITPNA SCAMP4 HCN2 PPP2R5B MSH4 DHX33 ARHGEF12
BDKRB2 RASGRP2 CLN5 CYBA CKAP4 PRRC1 MXI1 TRMT61B TAFA4 ERC2 PWWP3B UBA1 PJA1 UNC13D KLF14 ISYNA1 TAGLN GAS2L3 GOLM1 NID1 NAT10 NADK GPR26 SALL3 FAT4
BKGD LONP2 POC1B ARAP2 NAV1 NMD3 LCK SFXN3 DDAH1 GPRC5C OTUD3 FGF20 CLNS1A NKX6-1 BRD8 KLHL20 CLPX ZNF197 NDUFB4 EBAG9 PPP1R18 STX8 DOK6 ARB2A TMEFF2
PTCD2 EFS PALMD ARPC5 LRFN4 APOO ZC3H7B ZNF106 TEKTIP1 ARHGAP17 CLCA4 ZNF446 YTHDC2 MRPL51 DHX32 PSMG2 CCDC97 MACROH2A2 RASL10B ENTPD6 VPS36 ZNF385C CHIC1 TMEM9B F7
DRC2 CDK5RAP2 FMNL1 DCTN1 RUVBL2 MTPAP SLC38A6 MYPN USP36 MRPS26 NET1 TRIM2 PRLR ITGA6 ADAMTSL5 ACOX3 BBX FUBP1 PAXIP1 MOAP1 TBX18 KCNQ4 KIFC2 PRXL2C LGI1
LPL ZSWIM5 CTBP1 DDX19B LTO1 TEX38 NUP188 KHDRBS1 CAPN1 GRIN2A ATP2A2 ERRFI1 GAB2 COPS7A ATP6V1C1 SGSH SEC24D YWHAZ FEZ2 RBM15 DAB2 DHRS3 SRSF11 DNAI4 FBN1
NCOA1 GOT1L1 ATP2B4 XRCC4 CFLAR DCP1B MYO1H UTS2 PCDHGB2 RAB13 TBC1D7 PHF11 ZDHHC21 ECEL1 NHSL1 FAM120AOS LRRD1 ASB1 KIF15 ERBB4 DLST ATP6V1A ALG9 PXYLP1 GCAT
RAB36 SEL1L3 HOXD8 CNTNAP1 FILIP1 CARMIL2 ESR1 HYLS1 CTR9 AFG2A NEK9 CEACAM1 SLC9A1 INKA2 KCNC4 TMEM39B TMEM92 UGT2A3 RRP1 SRC TUBA1B KCNK4 TMEM244 ODAD4 CFDP1
SNX31 OTUD4 SDAD1 SDC4 TBX22 KIF27 TIGD6 TRIOBP DNAJC7 TRAV18 ZNF761 NFATC2 SC5D XPO1 DENND2B CCDC13 BAALC GPN3 SLC6A12 PSMA6 RYK TSLP TSPAN15 B3GAT1 MRPS35
UNC5B MDGA2 PSMG3 HARS1 CMIP RNF220 PLEKHO2 JADE2 SEC22B DAOA DENND11 APH1B SLC30A5 CCDC137 ANKRD66 IL17RB CARMIL1 ANKDD1B ACLY GRK1 ANKRD13C DIDO1 FOXRED1 C9orf78 SNRNP200
DUT TAF6 PTGER2 GSX1 ARHGEF40 PPP2R2B PPP2R3A ZNF442 LTF GBE1 NINJ1 C2CD5 ZMAT1 NUP50 CSMD1 ADGRA3 SPIN1 MXD3 HS3ST3B1 ACY1 STRN4 XYLB NUPR1 GRB2 SMAD7
ABCC10 MT1X PRIM2 PXMP2 PNCK TRAF3IP3 MRPL39 TAGLN3 ADAMTS15 F3 CCDC134 PLCB1 CPAP MSI1 HGSNAT SEC24A LRRFIP1 DTHD1 CD59 ZNF57 CHCHD3 H2BC9 DMBX1 SGCE AP1B1
NME5 SEPTIN9 RAB15 MAP3K8 PLEKHF1 EPHA2 OPRL1 EIF5A2 NME2 IRF2BP2 MBTPS2 ARHGAP31 SPECC1 P4HA3 MRC2 PRKAR1A OAZ2 GJC1 CCL28 NCAM1 STIM1 TM2D2 NKAPD1 CFAP90 RO60
ARNT2 CUX1 GLIPR1 MEGF9 NUDT4 APOBEC3G NDUFAF4 ANK3 HORMAD2 CNBP LMTK1 MTA1 PRKCQ DSCAML1 HECW2 OPTC TMEM50B C1orf232 PHLDA2 RFX6 SHISA9 DNAJC24 GAA IL13RA2 PDE7B
P2RX7 MAP3K12 RSAD2 ISCA1 CRY1 SDHAF3 UBXN7 NF2 CCNK PTPRK GNG11 EXOSC9 HARS2 SRA1 GRIK2 PISD PYDC1 PWWP2B KCNA1 MCEE STAU2 SVIL C1QL2 MED31 CTH
